OR4C12 (Homo sapiens): relations recorded in curated interaction databases

OR4C12 interacts with TSC22D1 (IntAct) [PMID 17353931].